Organism: Homo sapiens
Source: miEAA, miRTarBase mature

microRNAs (11):
hsa-miR-17-5p hsa-miR-2682-3p hsa-miR-3138 hsa-miR-3152-5p hsa-miR-3681-5p hsa-miR-4688 hsa-miR-6080 hsa-miR-6743-5p hsa-miR-6781-3p hsa-miR-6836-3p hsa-miR-6849-5p

microRNA set: BLVRA
